# cyclin-dependent protein serine/threonine kinase activator activity

Organism: Saccharomyces cerevisiae S288C
Source: Gene Ontology annotations
Aspect: molecular function
Evidence codes: IBA biological aspect of ancestor; IEA electronic annotation

Binds to and increases the activity of a cyclin-dependent protein serine/threonine kinase.

Genes annotated directly (4):
- BUR2 (Bur2p): enables, IBA
- CKS1 (cyclin-dependent protein kinase regulatory subunit CKS1): enables, IBA
- CTK2 (Ctk2p): enables, IBA
- TFB3 (TFIIH/NER complex subunit TFB3): enables, IEA

Identifier: GO:0061575
Parent terms: is a cyclin-dependent protein serine/threonine kinase regulator activity; is a protein serine/threonine kinase activator activity
